Set: GOBP_CYTOPLASMIC_TRANSLATIONAL_ELONGATION
Species: Mus musculus
Database: MSigDB 2026.2.Mm, GO biological process
Description: cytoplasmic translational elongation
Exact source: GO:0002182

Members (42):
- Aars1 (alanyl-tRNA synthetase 1)
- Abce1 (ATP-binding cassette, sub-family E member 1)
- Ankzf1 (ankyrin repeat and zinc finger domain containing 1)
- Ascc2 (activating signal cointegrator 1 complex subunit 2)
- Ascc3 (activating signal cointegrator 1 complex subunit 3)
- Cdk5rap3 (CDK5 regulatory subunit associated protein 3)
- Cpeb2 (cytoplasmic polyadenylation element binding protein 2)
- Cpeb3 (cytoplasmic polyadenylation element binding protein 3)
- Ddrgk1 (DDRGK domain containing 1)
- Eif4e2 (eukaryotic translation initiation factor 4E member 2)
- Elac1 (elaC ribonuclease Z 1)
- Gcn1 (GCN1 activator of EIF2AK4)
- Gigyf2 (GRB10 interacting GYF protein 2)
- Gtpbp2 (GTP binding protein 2)
- Hbs1l (Hbs1-like (S. cerevisiae))
- Klhdc10 (kelch domain containing 10)
- Ltn1 (listerin E3 ubiquitin protein ligase 1)
- Mrpl58 (mitochondrial ribosomal protein L58)
- Mtres1 (mitochondrial transcription rescue factor 1)
- Mtrfr (mitochondrial translation release factor in rescue)
- Nemf (nuclear export mediator factor)
- Otud3 (OTU domain containing 3)
- Pelo (pelota mRNA surveillance and ribosome rescue factor)
- Ptrh1 (peptidyl-tRNA hydrolase 1 homolog)
- Rack1 (receptor for activated C kinase 1)
- Rchy1 (ring finger and CHY zinc finger domain containing 1)
- Rnf14 (ring finger protein 14)
- Rnf25 (ring finger protein 25)
- Rplp2 (ribosomal protein lateral stalk subunit P2)
- Saysd1 (SAYSVFN motif domain containing 1)
- Skic2 (SKI2 subunit of superkiller complex)
- Skic3 (SKI3 subunit of superkiller complex)
- Skic8 (SKI8 subunit of superkiller complex)
- Smyd5 (SET and MYND domain containing 5)
- Tcf25 (transcription factor 25 (basic helix-loop-helix))
- Trip4 (thyroid hormone receptor interactor 4)
- Trnt1 (tRNA nucleotidyl transferase, CCA-adding, 1)
- Ufl1 (UFM1 specific ligase 1)
- Ufsp2 (UFM1-specific peptidase 2)
- Usp10 (ubiquitin specific peptidase 10)
- Usp21 (ubiquitin specific peptidase 21)
- Zfp598 (zinc finger protein 598)
